GOBP_COCHLEA_DEVELOPMENT
Homo sapiens, MSigDB 2026.2.Hs, GO biological process

cochlea development

Exact source: GO:0090102

Members (33):
PAFAH1B1 GABRB2 SLC17A8 NECTIN3 TBX2 TIFAB CALB1 SOX9 GATA2 PAX2 NEUROG1 POU3F4 KCNK3 GABRB3 ADAM10 HOXA1 MYO3B TBX18 TBX1 SLC26A5 SOBP MCM2 MYO3A HPN NECTIN1
KCNQ1 ATP2B2 GATA3 KCNK2 EPHA4 DCANP1 CCNA2 GABRA5
